FNDC9 (Homo sapiens): relations recorded in curated interaction databases

FNDC9 interacts with ADIPOQ (IntAct/BioGRID) [PMID 32296183]; AGTRAP (IntAct/BioGRID) [PMID 32296183]; AIG1 (IntAct/BioGRID) [PMID 32296183]; AOC3 (IntAct/BioGRID) [PMID 32296183]; AQP1 (IntAct/BioGRID) [PMID 32296183]; ASGR1 (IntAct/BioGRID) [PMID 32296183]; ATP6V0C (IntAct) [PMID 32296183]; ATXN1 (IntAct/BioGRID) [PMID 32296183]; BMP10 (IntAct/BioGRID) [PMID 32296183]; C1QL4 (IntAct/BioGRID) [PMID 32296183]; C3orf52 (IntAct/BioGRID) [PMID 32296183]; CACNG1 (IntAct) [PMID 32296183]; CD302 (IntAct) [PMID 32296183]; CLDN1 (IntAct/BioGRID) [PMID 32296183]; CLDN11 (IntAct/BioGRID) [PMID 32296183]; CLDN19 (IntAct/BioGRID) [PMID 32296183]; CLEC1A (IntAct/BioGRID) [PMID 32296183]; CLEC2D (IntAct/BioGRID) [PMID 32296183]; CLEC7A (IntAct/BioGRID) [PMID 32296183]; CLN6 (IntAct/BioGRID) [PMID 32296183]; CLRN2 (IntAct/BioGRID) [PMID 32296183]; CMTM5 (IntAct/BioGRID) [PMID 32296183]; CNIH3 (IntAct/BioGRID) [PMID 32296183]; COL8A2 (BioGRID) [PMID 32296183]; CTSA (BioGRID) [PMID 32296183].
FNDC9 interacts with CXCL16 (BioGRID) [PMID 32296183]; CXCL9 (IntAct/BioGRID) [PMID 32296183]; CYB5B (IntAct/BioGRID) [PMID 32296183]; DEFB132 (IntAct/BioGRID) [PMID 32296183]; DOLK (IntAct/BioGRID) [PMID 32296183]; EDDM3B (IntAct/BioGRID) [PMID 32296183]; EMP3 (IntAct/BioGRID) [PMID 32296183]; ENTPD3 (IntAct/BioGRID) [PMID 32296183]; ERMP1 (IntAct/BioGRID) [PMID 32296183]; EXTL1 (IntAct/BioGRID) [PMID 32296183]; FAM3C (IntAct) [PMID 32296183]; GALNT15 (IntAct/BioGRID) [PMID 32296183]; GCNT2 (IntAct/BioGRID) [PMID 32296183]; HHATL (IntAct/BioGRID) [PMID 32296183]; IGFBP5 (IntAct/BioGRID) [PMID 32296183]; ITM2A (IntAct/BioGRID) [PMID 32296183]; ITM2C (IntAct/BioGRID) [PMID 32296183]; JAGN1 (IntAct/BioGRID) [PMID 32296183]; KRTCAP3 (IntAct/BioGRID) [PMID 32296183]; LHFPL5 (IntAct/BioGRID) [PMID 32296183]; LPAR3 (IntAct/BioGRID) [PMID 32296183]; MAL (IntAct/BioGRID) [PMID 32296183]; MALL (IntAct/BioGRID) [PMID 32296183]; MOSPD3 (IntAct/BioGRID) [PMID 32296183]; MYADM (IntAct) [PMID 32296183].
FNDC9 interacts with NINJ1 (IntAct/BioGRID) [PMID 32296183]; NINJ2 (IntAct/BioGRID) [PMID 32296183]; NKG7 (IntAct/BioGRID) [PMID 32296183]; NSG1 (IntAct/BioGRID) [PMID 32296183]; OLFM4 (IntAct/BioGRID) [PMID 32296183]; PGA4 (IntAct/BioGRID) [PMID 32296183]; PGAP2 (IntAct/BioGRID) [PMID 32296183]; PLLP (IntAct/BioGRID) [PMID 32296183]; PLN (IntAct/BioGRID) [PMID 32296183]; PLP1 (IntAct/BioGRID) [PMID 32296183]; PLP2 (IntAct/BioGRID) [PMID 32296183]; PLPP6 (IntAct/BioGRID) [PMID 32296183]; PROKR2 (IntAct/BioGRID) [PMID 32296183]; RPRM (IntAct/BioGRID) [PMID 32296183]; SEC22B (IntAct/BioGRID) [PMID 32296183]; SERP2 (IntAct/BioGRID) [PMID 32296183]; SFTPC (IntAct/BioGRID) [PMID 32296183]; SLC30A8 (IntAct) [PMID 32296183]; SLC35A1 (IntAct/BioGRID) [PMID 32296183]; SLC41A2 (IntAct/BioGRID) [PMID 32296183]; SMIM1 (IntAct/BioGRID) [PMID 32296183]; SMIM3 (IntAct/BioGRID) [PMID 32296183]; ST6GAL2 (IntAct/BioGRID) [PMID 32296183]; STX8 (IntAct/BioGRID) [PMID 32296183]; TMEM100 (IntAct/BioGRID) [PMID 32296183].
FNDC9 interacts with TMEM140 (IntAct/BioGRID) [PMID 32296183]; TMEM182 (IntAct/BioGRID) [PMID 32296183]; TMEM254 (IntAct/BioGRID) [PMID 32296183]; TMEM60 (IntAct/BioGRID) [PMID 32296183]; TMEM79 (IntAct/BioGRID) [PMID 32296183]; TMEM86A (IntAct/BioGRID) [PMID 32296183]; TMPRSS4 (IntAct/BioGRID) [PMID 32296183]; TNF (IntAct/BioGRID) [PMID 32296183]; TRARG1 (BioGRID) [PMID 32296183]; TREX1 (IntAct/BioGRID) [PMID 32296183]; TSPO2 (IntAct/BioGRID) [PMID 32296183]; TWSG1 (IntAct/BioGRID) [PMID 32296183]; UBIAD1 (IntAct/BioGRID) [PMID 32296183]; UPK1B (IntAct/BioGRID) [PMID 32296183]; UPK2 (IntAct/BioGRID) [PMID 32296183]; VAMP5 (IntAct/BioGRID) [PMID 32296183]; VSTM1 (IntAct/BioGRID) [PMID 32296183]; ZDHHC22 (IntAct/BioGRID) [PMID 32296183]; ZFPL1 (IntAct/BioGRID) [PMID 32296183].